microRNA set: FER
Species: Homo sapiens
Database: miEAA, miRTarBase mature

microRNAs (30):
hsa-miR-1277-5p, hsa-miR-17-5p, hsa-miR-190a-3p, hsa-miR-218-1-3p, hsa-miR-2276-5p, hsa-miR-26a-2-3p, hsa-miR-26a-5p, hsa-miR-33a-5p, hsa-miR-33b-5p, hsa-miR-3680-3p, hsa-miR-3692-5p, hsa-miR-4326, hsa-miR-4469, hsa-miR-450b-5p, hsa-miR-4635, hsa-miR-4686, hsa-miR-4691-5p, hsa-miR-5011-5p, hsa-miR-507, hsa-miR-557, hsa-miR-5585-3p, hsa-miR-582-3p, hsa-miR-6071, hsa-miR-642a-5p, hsa-miR-6507-5p,
hsa-miR-6749-3p, hsa-miR-6792-3p, hsa-miR-6882-3p, hsa-miR-6892-3p, hsa-miR-93-3p
